# MP_ABSENT_MAXILLA

Organism: Mus musculus
Source: MSigDB 2026.2.Mm, Mammalian Phenotype Ontology

missing the upper bony framework of the mouth where the superior teeth are held

Members (9):
Ctnnb1, Ctnnbip1, Dkk1, Eya1, Mks1, Otx2, Pgap1, Psph, Tfap2a

Exact source: MP:0004539
